Organism: Homo sapiens
Source: Enrichr library Rummagene signatures
Set type: gene sets mined from supplementary tables of open-access papers
Resource: https://rummagene.com/

Labelled down (64):
- ACACB (acetyl-CoA carboxylase beta)
- ACOX1 (acyl-CoA oxidase 1)
- ACSS2 (acyl-CoA synthetase short chain family member 2)
- ADIPOQ (adiponectin, C1Q and collagen domain containing)
- AGT (angiotensinogen)
- ATP2A2 (ATPase sarcoplasmic/endoplasmic reticulum Ca2+ transporting 2)
- ATP7B (ATPase copper transporting beta)
- BMAL1 (basic helix-loop-helix ARNT like 1)
- CEBPB (CCAAT enhancer binding protein beta)
- CTNNB1 (catenin beta 1)
- CYP7A1 (cytochrome P450 family 7 subfamily A member 1)
- DBI (diazepam binding inhibitor, acyl-CoA binding protein)
- EGF (epidermal growth factor)
- ELOVL5 (ELOVL fatty acid elongase 5)
- ERBB2 (erb-b2 receptor tyrosine kinase 2)
- FASN (fatty acid synthase)
- FBXW7 (F-box and WD repeat domain containing 7)
- FGF19 (fibroblast growth factor 19)
- FOXA2 (forkhead box A2)
- GCK (glucokinase)
- GHRL (ghrelin and obestatin prepropeptide)
- HNF1A (HNF1 homeobox A)
- HOXA10 (homeobox A10)
- IGF1 (insulin like growth factor 1)
- INSIG1 (insulin induced gene 1)
- INSIG2 (insulin induced gene 2)
- INSR (insulin receptor)
- JUN (Jun proto-oncogene, AP-1 transcription factor subunit)
- LAMTOR1 (late endosomal/lysosomal adaptor, MAPK and MTOR activator 1)
- LHX1 (LIM homeobox 1)
- LMNB1 (lamin B1)
- LPIN1 (lipin 1)
- MAF (MAF bZIP transcription factor)
- MBTPS1 (membrane bound transcription factor peptidase, site 1)
- MFSD2A (MFSD2 lysolipid transporter A, lysophospholipid)
- MLX (MAX dimerization protein MLX)
- MLXIPL (MLX interacting protein like)
- MYD88 (MYD88 innate immune signal transduction adaptor)
- NCOA2 (nuclear receptor coactivator 2)
- NPPB (natriuretic peptide B)
- NR1D1 (nuclear receptor subfamily 1 group D member 1)
- NR1H2 (nuclear receptor subfamily 1 group H member 2)
- NR1H3 (nuclear receptor subfamily 1 group H member 3)
- NR1I3 (nuclear receptor subfamily 1 group I member 3)
- NR5A2 (nuclear receptor subfamily 5 group A member 2)
- NRG4 (neuregulin 4)
- PCYT2 (phosphate cytidylyltransferase 2, ethanolamine)
- PEBP1 (phosphatidylethanolamine binding protein 1)
- PML (PML nuclear body scaffold)
- POR (cytochrome p450 oxidoreductase)
- PPARD (peroxisome proliferator activated receptor delta)
- PPARG (peroxisome proliferator activated receptor gamma)
- PPARGC1B (PPARG coactivator 1 beta)
- RABL6 (RAB, member RAS oncogene family like 6)
- RPTOR (regulatory associated protein of MTOR complex 1)
- RXRA (retinoid X receptor alpha)
- SCAP (SREBF chaperone)
- SFRP1 (secreted frizzled related protein 1)
- SH3TC2 (SH3 domain and tetratricopeptide repeats 2)
- SREBF1 (sterol regulatory element binding transcription factor 1)
- SREBF2 (sterol regulatory element binding transcription factor 2)
- STAT3 (signal transducer and activator of transcription 3)
- USF2 (upstream transcription factor 2, c-fos interacting)
- ZBTB20 (zinc finger and BTB domain containing 20)

Gene list: PMC7263639-pgen.1008796.s012.xlsx-S4D Table All down-Unnamed 12
Study: PMC7263639
